Organism: Bos taurus
Source: Gene Ontology annotations
Aspect: biological process
Evidence codes: ISS sequence or structural similarity

Genes annotated directly (1):
- OAS2 (2'-5'-oligoadenylate synthetase 2): involved in, ISS

Further genes annotated to more specific terms (13):
- PRP3 (prolactin-related protein 3)
- GH1 (growth hormone 1)
- CSN2 (casein beta)
- PRL (prolactin)
- XBP1 (X-box binding protein 1)
- PRP4 (prolactin-related protein 13)
- PRP1 (prolactin-related protein 1)
- INS (insulin)
- CSH2 (chorionic somatomammotropin hormone 2)
- DRD2 (dopamine receptor D2)
- GHRH (growth hormone releasing hormone)
- PRP2 (prolactin-related protein 2)
- TNF (tumor necrosis factor)

GO term: regulation of lactation
Any process that modulates the frequency, rate or extent of lactation.
Identifier: GO:1903487
Parent terms: is a regulation of body fluid levels; is a regulation of secretion; is a regulation of multicellular organismal development
Regulates: regulates lactation
Child terms with annotated genes: negative regulation of lactation (4); positive regulation of lactation (10)
